DMC1 (Saccharomyces cerevisiae): relations recorded in curated interaction databases

DMC1 interacts with APC2 (BioGRID) [PMID 9335591]; CCT8 (IntAct) [PMID 11805837]; CHC1 (IntAct) [PMID 11805837]; DPM1 (IntAct/BioGRID) [PMID 11805837]; ENO1 (IntAct) [PMID 11805837]; IDH1 (IntAct) [PMID 11805837]; IDH2 (IntAct) [PMID 11805837]; MRE11 (IntAct/BioGRID) [PMID 16554755]; NAB2 (BioGRID) [PMID 19840948]; NDC80 (BioGRID) [PMID 9335591]; NOP14 (IntAct/BioGRID) [PMID 11805837]; RAD50 (IntAct) [PMID 16554755]; RAD54 (BioGRID) [PMID 22761450, 23769192]; REC8 (BioGRID) [PMID 20230747]; SSA2 (IntAct) [PMID 19536198]; SWI5 (BioGRID) [PMID 9335591]; TRP3 (IntAct/BioGRID) [PMID 11805837].